Organism: Drosophila melanogaster
Source: FlyEnrichr library GO Biological Process GeneRIF
Set type: genes linked to the term through PubMed papers that mention both

Genes (19):
mei-41, Trl, Clamp, brm, yem, Hsp83, pzg, Nelf-E, BRWD3, Iswi, HmgD, piwi, EcR, tefu, Dcr-2, AGO2, Hira, E(z), BEAF-32

Gene set: negative regulation of chromatin binding (GO:0035562)
